# extraction of mislocalized protein from mitochondrial outer membrane

Organism: Schizosaccharomyces pombe
Source: Gene Ontology annotations
Aspect: biological process
Evidence codes: IBA biological aspect of ancestor

The removal of a mislocalized protein from the mitochondrial outer membrane.

Genes annotated directly (1):
- yta4 (ATPase Msp1): involved in, IBA

Identifier: GO:0140570
Synonyms: extraction of mislocalized protein from outer mitochondrion membrane
Parent terms: is a extraction of mislocalized protein from membrane
